Gastroesophageal Reflux
Homo sapiens, Harmonizome dataset CTD Gene-Disease Associations

Retrograde flow of gastric juice (GASTRIC ACID) and/or duodenal contents (BILE ACIDS; PANCREATIC JUICE) into the distal ESOPHAGUS, commonly due to incompetence of the LOWER ESOPHAGEAL SPHINCTER. (Experimental Factor Ontology, EFO_0003948)

Link: http://ctdbase.org/detail.go?type=disease&acc=MESH:D005764
Set type: disease
Association: gene-disease associations by manual literature curation
Measurement: association by literature curation

Genes (10):
ABAT CXCL8 PTGS2 TAC1 GER MPO SLC22A2 GAST IL1B CASP3
